GO term: myo-inositol transmembrane transporter activity
Species: Bos taurus
Database: Gene Ontology annotations
Description: Enables the transfer of myo-inositol from one side of a membrane to the other. Myo-inositol is 1,2,3,4,5/4,6-cyclohexanehexol, a growth factor for animals and microorganisms.
Identifier: GO:0005365
Synonyms: vitamin Bh transporter activity
Parent terms: is a polyol transmembrane transporter activity
Child terms with annotated genes: myo-inositol:proton symporter activity (1); myo-inositol:sodium symporter activity (1)
Aspect: molecular function
Evidence codes: IBA biological aspect of ancestor; IEA electronic annotation; ISS sequence or structural similarity

Genes annotated directly (1):
- SLC5A11 (solute carrier family 5 member 11): enables, ISS; IBA; IEA

Further genes annotated to more specific terms (2):
- SLC2A13 (solute carrier family 2 member 13)
- SLC5A3 (solute carrier family 5 member 3)
